# GOBP_SUCCINYL_COA_METABOLIC_PROCESS

Organism: Homo sapiens
Source: MSigDB 2026.2.Hs, GO biological process

succinyl-CoA metabolic process

Members (13):
- ACOT4 (acyl-CoA thioesterase 4)
- DLD (dihydrolipoamide dehydrogenase)
- DLST (dihydrolipoamide S-succinyltransferase)
- MCEE (methylmalonyl-CoA epimerase)
- MMUT (methylmalonyl-CoA mutase)
- NUDT19 (nudix hydrolase 19)
- NUDT7 (nudix hydrolase 7)
- NUDT8 (nudix hydrolase 8)
- OGDH (oxoglutarate dehydrogenase)
- PCCA (propionyl-CoA carboxylase subunit alpha)
- SUCLA2 (succinate-CoA ligase ADP-forming subunit beta)
- SUCLG1 (succinate-CoA ligase GDP/ADP-forming subunit alpha)
- SUCLG2 (succinate-CoA ligase GDP-forming subunit beta)

Exact source: GO:0006104
